Organism: Homo sapiens
Source: Enrichr library Rummagene kinases
Set type: gene sets mined from supplementary tables of open-access papers
Resource: https://rummagene.com/

Genes (39):
ATRNL1, AXDND1, AVP, ATRX, ATXN1, AURKC, ATXN7L3, AVPR1A, ATXN7L1, AURKAIP1, ATXN7L2, AVPR1B, ATRIP, AUH, AVIL, AURKA, ATXN1L, ATXN2L, AVEN, ATXN7, ATXN3, AXIN2, AUP1, AZGP1, AURKB,
AWAT2, AUNIP, AVPR2, ATXN10, AXL, AUTS2, ATRN, AVL9, AWAT1, AVPI1, ATXN7L3B, ATRAID, ATXN2, AXIN1

Set: PMC10247733-41408 2023 863 MOESM2 ESM.pdf-34-ATR ATR
Study: PMC10247733
